Typhula ishikariensis: curated Gene Ontology annotations
Source: UniProt-GOA
Evidence codes: EXP inferred from experiment

extracellular region (cellular component, GO:0005576)
- K1-A (Ice-binding protein K1-A): located in, EXP PMID:20030710
